GO0048041 focal adhesion assembly
Homo sapiens, miEAA, miRWalk GO mature

microRNAs (76):
- hsa-miR-125a-5p
- hsa-miR-9-5p
- hsa-miR-96-5p
- hsa-miR-15a-5p
- hsa-miR-192-5p
- hsa-miR-423-3p
- hsa-miR-34b-3p
- hsa-miR-196b-5p
- hsa-miR-15b-5p
- hsa-miR-34b-5p
- hsa-miR-365a-3p
- hsa-miR-200c-3p
- hsa-miR-331-3p
- hsa-miR-149-5p
- hsa-miR-769-3p
- hsa-miR-93-3p
- hsa-miR-186-5p
- hsa-miR-215-5p
- hsa-miR-153-3p
- hsa-miR-136-5p
- hsa-miR-34a-5p
- hsa-miR-429
- hsa-miR-181c-5p
- hsa-miR-181d-5p
- hsa-miR-143-3p
- hsa-miR-16-5p
- hsa-miR-30a-5p
- hsa-let-7a-5p
- hsa-miR-132-3p
- hsa-miR-320a-3p
- hsa-miR-222-3p
- hsa-miR-29c-3p
- hsa-miR-103a-3p
- hsa-miR-200b-3p
- hsa-miR-29b-3p
- hsa-miR-92a-3p
- hsa-miR-181b-5p
- hsa-miR-24-2-5p
- hsa-miR-125b-5p
- hsa-miR-195-5p
- hsa-miR-769-5p
- hsa-miR-133b
- hsa-miR-615-3p
- hsa-miR-296-5p
- hsa-miR-484
- hsa-miR-34c-5p
- hsa-miR-877-3p
- hsa-miR-21-5p
- hsa-miR-29a-3p
- hsa-miR-630
- hsa-miR-185-5p
- hsa-miR-128-3p
- hsa-miR-26b-5p
- hsa-miR-17-5p
- hsa-let-7b-5p
- hsa-miR-1-3p
- hsa-miR-148a-3p
- hsa-miR-24-3p
- hsa-miR-182-5p
- hsa-miR-744-5p
- hsa-miR-218-5p
- hsa-miR-10a-5p
- hsa-miR-451a
- hsa-miR-181a-5p
- hsa-miR-1226-3p
- hsa-miR-30c-5p
- hsa-miR-20a-5p
- hsa-miR-335-5p
- hsa-miR-193b-3p
- hsa-miR-375-3p
- hsa-miR-7-5p
- hsa-miR-935
- hsa-let-7d-5p
- hsa-miR-423-5p
- hsa-miR-449a
- hsa-miR-204-5p
